HNRNPR
Homo sapiens, miEAA, miRTarBase mature

microRNAs (45):
- hsa-miR-106a-5p
- hsa-miR-106b-5p
- hsa-miR-1197
- hsa-miR-1250-3p
- hsa-miR-130b-5p
- hsa-miR-17-5p
- hsa-miR-183-3p
- hsa-miR-18a-5p
- hsa-miR-192-3p
- hsa-miR-197-3p
- hsa-miR-19a-5p
- hsa-miR-19b-1-5p
- hsa-miR-19b-2-5p
- hsa-miR-203a-3p
- hsa-miR-2052
- hsa-miR-20a-5p
- hsa-miR-20b-5p
- hsa-miR-302a-3p
- hsa-miR-302b-3p
- hsa-miR-302c-3p
- hsa-miR-302d-3p
- hsa-miR-302e
- hsa-miR-32-3p
- hsa-miR-33a-3p
- hsa-miR-372-3p
- hsa-miR-373-3p
- hsa-miR-409-3p
- hsa-miR-4307
- hsa-miR-4452
- hsa-miR-4735-5p
- hsa-miR-510-3p
- hsa-miR-519d-3p
- hsa-miR-520a-3p
- hsa-miR-520b-3p
- hsa-miR-520c-3p
- hsa-miR-520d-3p
- hsa-miR-520e-3p
- hsa-miR-526b-3p
- hsa-miR-615-3p
- hsa-miR-627-3p
- hsa-miR-6505-5p
- hsa-miR-6750-3p
- hsa-miR-7849-3p
- hsa-miR-93-5p
- hsa-miR-940
